# autosomal recessive intellectual developmental disorder 68

Organism: Saccharomyces cerevisiae S288C
Source: Alliance of Genome Resources disease annotations
Evidence codes: IEA electronic annotation

An autosomal recessive intellectual developmental disorder that has material basis in homozygous mutation in the TRMT1 gene on chromosome 19p13.

Associated genes (1):
- TRM1 (tRNA (guanine26-N2)-dimethyltransferase): implicated via orthology, IEA based on TRMT1 (Hsa)

Identifier: DOID:0081229
Synonyms: mental retardation, autosomal recessive 68; MRT68; TRMT1-related condition
Parent terms: is a autosomal recessive intellectual developmental disorder
